Ovalocytosis, Malaysian-Melanesian-Filipino Type
Homo sapiens, DisGeNET, all sources

UMLS: C1862322
Class: Disease or Syndrome

Score 0.3 or more (1):
- SLC4A1 (solute carrier family 4 member 1 (Diego blood group))

Score below 0.1, mostly text-mined (8):
GYPC, OSGEP, PARP1, CD58, COL11A2, CR1, G6PD, MCIDAS
